# LINC01494

Organism: Homo sapiens
Source: Enrichr library lncHUB lncRNA Co-Expression
Set type: genes whose expression correlates most with the named gene across public RNA-seq samples
Resource: https://amp.pharm.mssm.edu/lnchub/

Genes (100):
ADGRA1, AKAIN1, AMPD2, APLP1, ARC, ATP1A3, BEGAIN, BEX1, BSCL2, CACNA2D3, CAMK2B, CDK5R2, CELF3, CELF4, CELF6, CFAP20, CHGA, CHGB, CHRNA3, CHRNB2, CHRNB4, CPLX2, CYB561, DBH, DDC,
DGKK, DISP2, DMRTC1, DMRTC1B, DRD2, DRGX, DUSP26, DYNC1I1, ELAVL4, EPHA8, FAIM2, FAM163A, FAM163B, GCH1, GPR22, HAND2, HCN1, HNRNPUL2-BSCL2, HTATSF1, IDS, INA, JAKMIP1, JPH4, KCNG4, KCNQ2,
L1CAM, MAB21L1, MAP6, MARCHF11, MARCHF4, MRAP2, NAP1L5, NEUROD4, NSG2, NTRK1, NYAP1, PAK3, PENK, PHOX2A, PHOX2B, PLCXD3, PTPRN, RAB3C, RIMBP2, RIPPLY2, RUNDC3A, SCG2, SCG5, SCN3B, SEZ6L2,
SHF, SKOR1, SLC6A2, SLC8A2, SPOCK3, ST8SIA3, STMN2, SYP, SYT4, TAGLN3, TCEAL6, TCEAL7, TERF2IP, TH, TLX2, TMEM130, TMEM179, TMOD1, TPBGL, TSTD2, TUB, UCHL1, UNC5A, UNC80, YPEL4
